Macrovipera lebetina transmediterranea: curated Gene Ontology annotations
Source: UniProt-GOA
Evidence codes: EXP inferred from experiment; IDA direct assay

metal ion binding (molecular function, GO:0046872)
- P0DRC8 (Snake venom metalloproteinase Mlp4.2): enables, IDA PMID:20398688

metalloendopeptidase activity (molecular function, GO:0004222)
- P0DRC8: enables, IDA PMID:20398688

toxin activity (molecular function, GO:0090729)
- P0DRC8: enables, IDA PMID:20398688

venom-mediated disruption of extracellular matrix in another organism (biological process, GO:0044523)
- P0DRC8: involved in, IDA PMID:20398688

extracellular region (cellular component, GO:0005576)
- I2G9B4 (Kunitz-type serine protease inhibitor PIVL): located in, EXP PMID:23262217
- P0DRC8: located in, IDA PMID:20398688
